Gene set: Perivascular Cell Breast Human
Species: Homo sapiens
Database: Enrichr library CellMarker 2024
Set type: marker genes of a cell type
Resource: http://bio-bigdata.hrbmu.edu.cn/CellMarker/

Genes (9):
- CAV1 (caveolin 1)
- RGS5 (regulator of G protein signaling 5)
- THY1 (Thy-1 cell surface antigen)
- MYH11 (myosin heavy chain 11)
- TAGLN (transgelin)
- ITGB1 (integrin subunit beta 1)
- MCAM (melanoma cell adhesion molecule)
- PDGFRB (platelet derived growth factor receptor beta)
- S100A4 (S100 calcium binding protein A4)
